emp2
Homo sapiens, Harmonizome dataset GeneRIF Biological Term Annotations

epithelial membrane protein 2. This gene encodes a tetraspan protein of the PMP22/EMP family. The encoded protein regulates cell membrane composition. It has been associated with various functions including endocytosis, cell signaling, cell proliferation, cell migration, cell adhesion, cell death, cholesterol homeostasis, urinary albumin excretion, and embryo implantation. It is known to negatively regulate caveolin-1, a scaffolding protein which is the main component of the caveolae plasma membrane invaginations found in most cell types. Through activation of PTK2 it positively regulates vascular endothelial growth factor A. It also modulates the function of specific integrin isomers in the plasma membrane. Up-regulation of this gene has been linked to cancer progression in multiple different tissues. Mutations in this gene have been associated with nephrotic syndrome type 10 (NPHS10). [provided by RefSeq, Mar 2015] (NCBI Entrez Gene Database, 2013)

Set type: biological term
Association: gene-biological term associations from literature-supported statements describing functions of genes
Measurement: association by literature curation

Genes (5):
- CAV1 (caveolin 1)
- EMP2 (epithelial membrane protein 2)
- PTK2 (protein tyrosine kinase 2)
- SRC (SRC proto-oncogene, non-receptor tyrosine kinase)
- VEGFA (vascular endothelial growth factor A)
